ZNF641 (zinc finger protein 641)
Homo sapiens, ChEA3 tissue library, ovary

Content: genes co-expressed with the factor in samples of this tissue

Co-expressed genes (300):
FLRT2, MBNL3, PWWP3B, NCOA1, PEG3, PLXDC2, TMX4, PKP2, RGL1, NELL2, BACE1, PXYLP1, GASK1B, UGP2, IL1R1, GATA4, ARHGAP20, NSG1, ZNF189, GREB1, PDE8B, KIAA1958, SLC46A3, ATP2B4, IL6ST,
PPP1R12B, ABCA8, MFSD6, FOXO1, HSPB3, ZFAND5, NEK7, NPTX2, TCAF1, ZEB2, KLHL4, DPYSL3, FOS, WIPF3, SOS2, NR5A2, FKBP5, SOCS5, ALDH3A2, DIRAS3, SMIM14, C1orf141, ATP1A1, SCARB2, SAMHD1,
ACSS3, PRKAR2B, SORBS2, APPL2, ME2, SCTR, DHCR24, GATA6, PPP1R15B, NREP, PDE7B, STAT3, SIGLEC11, SON, RAB11FIP2, PNRC1, HS2ST1, SEMA3A, NDFIP1, UBR3, MAP3K5, TAB3, HPCAL4, IRAK3, ARRDC4,
GOLM2, SLC47A1, CPM, TNFSF11, PLP1, BMPR1B, CCDC6, ARHGAP18, HIPK3, ALDH1A2, SPRR2F, PCGF5, KCTD8, SFRP5, GPC6, C3orf36, KIDINS220, RTL9, SLCO2A1, LRRC8B, PTGS2, GLDN, AFF4, TECRL, BNIP3L,
PRKX, HSD3B2, NOBOX, AQP2, HSD11B1, LGALS8, JCAD, KIF13B, SH3GLB1, MAN1A1, GAREM1, PDCD4, LRAT, CTB-50E14.5, KLF3, PJA2, PORCN, PLA2G4A, FBXL4, C7, CITED1, SERINC1, ZC3H6, TMEM229A, RP11-217F16.1,
PPM1K, KLHL15, FDX1, UBXN10, RPL17P46, RHOU, ARL5AP3, AADAC, FOSB, EPCIP, TRIM4, RP11-815D16.1, MGARP, NHLRC2, MERTK, ADAMTS9, CNST, MCL1, RP11-1113L8.2, CUL4B, DUSP6, WI2-1896O14.1, VSTM4, GSTA4, ESYT2,
ARSD, C1R, ADD1, MNDA, ZNF275, STAR, QTMAN, SRPX, MKLN1, ZBTB34, TMEM200A, ID4, PLEKHM3, FLVCR2, SMARCA1, MBOAT4, CD99, C1S, SPG11, SPHKAP, PDGFD, ANKRD22, BMPR2, RP11-809N8.5, KLF9,
TP53BP1, SARAF, THBS4, CSGALNACT1, RP1-229K20.5, PCNX1, LSAMP, SLC6A6, GNS, PRKCH, ELK1, POT1, CTSO, CCDC69, PHF10, PSD3, GARIN4, TMEM87A, ITLN2, NT5C1A, ACAN, SLC30A4, RAPGEF4, ADORA2BP1, BTC,
RAB20, FNDC4, PTPRG, BBS12, TMED10, FBXL5, ZNF451, CSDC2, ENAH, CELA2B, LONRF2, SYNRG, PPP4R3B, NPY5R, TMEM37, LHX9, DDX17, LIFR, LPP, NPY2R, CMAS, TRIM38, CRYBG1, TMEM164, ITLN1,
ZNF160, RNF14, MORF4L2, KCNA4, TMEM150C, NPY1R, ELAPOR2, TNKS, CFI, TMEM229B, CTAGE8, CST2, EGR1, LCN9, SUCO, KDM6A, UBXN4, FRMD4B, ACSL4, RDX, ULK2, HSD3BP1, OCRL, WNK3, BMP3,
PRKAR1A, SRPX2, PPIP5K2, AGL, AMMECR1, CREBRF, EIF4EBP2, RIC3, NR4A1, GAPDHP74, SIMC1, SERINC3, SECISBP2L, ITPR1, MLH3, CALB2, RP11-364B14.3, TRAPPC11, RUNX2, RBP1, PLEKHH1, MIA3, ATP2B1, TTC3, NEK9,
KCNT2, MTCO1P39, FHOD3, C1GALT1P2, PSAP, SNX1, RP5-1055C14.6, RP11-96K14.1, LHFPL2, SLC7A4, B3GNT2, USP15, EGR2, TIMP1, CHD9, LATS1, ATP8A1, HSPA12A, SYT11, ELOVL5, PTPRQ, DOCK5, RP11-12D5.2, SCAF11, TEF
